# MEIS1 (Meis homeobox 1)

Organism: Homo sapiens
Source: DoRothEA
Confidence scale: A (highest, curated) to E (lowest, predicted from motifs or co-expression)

Confidence C, positive mode of regulation (53):
CACNA1A, RIPOR2, RAPGEF5, GNA12, UBR3, GAS7, HDAC9, FOXP2, KIAA1217, DYRK1A, DPYSL3, PALLD, MID1, FRYL, NFIA, ZFPM2, SLC8A1, CACHD1, PPARG, RYR3, PARD3, PHACTR3, DSE, VGLL4, TLE4,
TNIK, BCAR3, DTNB, PLCL2, BBS9, DAAM1, UBE2E1, DST, TCF4, GHR, CFAP61, ETS1, KSR1, RERE, JCAD, CCDC171, FBN1, SPTBN1, DOCK5, NFIB, PLD1, ARHGAP10, PDE11A, HECW2, XXYLT1,
GLIS3, LSAMP, USP6NL
